microRNA set: GO0042130 negative regulation of t cell proliferation
Species: Mus musculus
Database: miEAA, miRWalk GO mature

microRNAs (7):
- mmu-miR-124-3p
- mmu-miR-17-5p
- mmu-miR-21a-5p
- mmu-miR-24-3p
- mmu-miR-297a-5p
- mmu-miR-30e-5p
- mmu-miR-425-5p
